# PMC6070353 F2

Organism: Homo sapiens
Source: Enrichr library PFOCR Pathways 2023
Set type: genes read from a pathway figure of a published paper
Resource: https://pfocr.wikipathways.org/

Genes (159):
KEAP1, RASA1, ERBB3, ERBB2, FGFR4, CCNE1, MLXIP, AXIN1, MAML3, STK3, IGF1R, TP53, MET, MXD3, RIT1, TLE1, MLX, EP300, FGFR2, BRAF, DKK3, SMAD3, JAG2, SMAD2, EGFR,
AXIN2, PIK3CA, CDKN1B, CHEK2, TAOK3, MAP2K2, ARAF, CDKN2B, PTPN14, CRB1, PIK3R2, RB1, NFE2L2, CDK4, RAF1, YAP1, MLXIPL, CDKN2C, FGFR1, CUL3, RAC1, HRAS, APC, TAFAZZIN, MDM2,
TLE2, KIT, SPEN, RPTOR, MAX, CSNK1D, NOTCH3, MXD1, RHEB, PSEN2, LRP5, ROS1, CREBBP, TEAD2, RET, PTEN, NOTCH4, AMER1, NTRK1, STK4, ERRFI1, CBL, ACVR2A, LRP6, MXD4,
RNF43, DKK2, TLE4, FAT1, CDKN1A, PDGFRA, TGFBR2, CSNK1E, ERF, CCN3, NCOR1, ERBB4, TCF7, E2F1, GSK3B, MOB1B, MXI1, SAV1, ATM, MAPK1, MOB1A, INPP4B, STK11, FAT2, WWC1,
DKK1, SMAD4, NF1, DKK4, RPS6KA3, FGFR3, DNER, ACVR1B, NTRK3, ALK, CDK2, TLE3, MAP2K1, MYCN, CRB2, LATS1, CNTN6, ABL1, FAT4, CDKN1C, KRAS, NRAS, CDKN2A, PPP2R1A, JAK2,
CTNNB1, TSC2, MTOR, NTRK2, AKT1, CDK6, TGFBR1, TAOK2, NF2, MNT, DCHS2, ZNRF3, PTPN11, ARRDC1, MGA, LATS2, PIK3CB, PIK3R1, SOS1, NCOR2, DCHS1, MYCL, RICTOR, FAT3, FBXW7,
TSC1, FLT3, TAOK1, CUL1, WIF1, TCF7L1, KDM5A, MDM4, MYC

Study: PMC6070353
